Disease: autosomal recessive nonsyndromic deafness 57
Species: Rattus norvegicus
Database: Alliance of Genome Resources disease annotations
Description: An autosomal recessive nonsyndromic deafness characterized by symmetric bilateral moderate to severe hearing loss that has material basis in homozygous or compound heterozygous mutation in the PDZD7 gene on chromosome 10q24.31.
Identifier: DOID:0111635
Synonyms: autosomal recessive deafness-57; DFNB57; HEARING LOSS, AUTOSOMAL RECESSIVE 57
Parent terms: is a autosomal recessive nonsyndromic deafness
Evidence codes: IEA electronic annotation

Associated genes (1):
- Pdzd7 (PDZ domain containing 7): implicated via orthology, IEA based on PDZD7 (Hsa)
